# Spastic Paraplegia, Hereditary

Organism: Homo sapiens
Source: Harmonizome dataset HuGE Navigator Gene-Phenotype Associations
Set type: phenotype
Association: gene-phenotype associations by automated GWAS curation
Measurement: genetic association by text-mining

Genes (21):
- KIF5A (kinesin family member 5A)
- ATL1 (atlastin GTPase 1)
- HSPD1 (heat shock protein family D (Hsp60) member 1)
- ZFYVE26 (zinc finger FYVE-type containing 26)
- SPG7 (SPG7 matrix AAA peptidase subunit, paraplegin)
- BSCL2 (BSCL2 lipid droplet biogenesis associated, seipin)
- C9orf72 (C9orf72-SMCR8 complex subunit)
- SPG11 (SPG11 vesicle trafficking associated, spatacsin)
- SPG41 (spastic paraplegia 41 (autosomal dominant))
- MT-TL2 (mitochondrially encoded tRNA leucine 2 (CUN))
- L1CAM (L1 cell adhesion molecule)
- AP5Z1 (adaptor related protein complex 5 subunit zeta 1)
- NIPA1 (NIPA magnesium transporter 1)
- SPART (spartin)
- DDHD2 (DDHD domain containing 2)
- FA2H (fatty acid 2-hydroxylase)
- SPG21 (SPG21 abhydrolase domain containing, maspardin)
- SPAST (spastin)
- PLP1 (proteolipid protein 1)
- REEP1 (receptor accessory protein 1)
- DPP6 (dipeptidyl peptidase like 6)
